Organism: Aspergillus nidulans FGSC A4
Source: Gene Ontology annotations
Aspect: biological process
Evidence codes: IEA electronic annotation

Genes annotated directly (1):
- ANIA_06590 (putative GTPase activating protein (Tsc2)): involved in, IEA

Further genes annotated to more specific terms (18):
ANIA_06709, ANIA_04685, ANIA_02222, ANIA_08404, ANIA_07650, ANIA_00281, ANIA_01545, ANIA_09413, ANIA_03438, sly1, capA, cdcA, ANIA_06120, ANIA_00112, ANIA_04085, ANIA_04998, ANIA_04349, ANIA_00575

GO term: regulation of small GTPase mediated signal transduction
Any process that modulates the frequency, rate or extent of small GTPase mediated signal transduction.
Identifier: GO:0051056
Synonyms: regulation of small GTPase-mediated signal transduction
Parent terms: is a regulation of intracellular signal transduction
Regulates: regulates small GTPase-mediated signal transduction
Child terms with annotated genes: regulation of septation initiation signaling (5); regulation of ARF protein signal transduction (5); regulation of Rab protein signal transduction (2); regulation of Rho protein signal transduction (2); regulation of Ras protein signal transduction (4); positive regulation of small GTPase mediated signal transduction (3); negative regulation of small GTPase mediated signal transduction (6)
